Abnormality Of The Lymphatic System
Homo sapiens, Harmonizome dataset DisGeNET Gene-Disease Associations

Link: https://www.disgenet.org/browser/0/1/0/C4021976
Set type: disease
Association: gene-disease associations curated from genetic association studies
Measurement: genetic association by data aggregation from genome-wide association and other genetic association studies

Genes (16):
- VHL (von Hippel-Lindau tumor suppressor)
- PIK3CA (phosphatidylinositol-4,5-bisphosphate 3-kinase catalytic subunit alpha)
- ACD (ACD shelterin complex subunit and telomerase recruitment factor)
- NF1 (neurofibromin 1)
- MC1R (melanocortin 1 receptor)
- CDKN2A (cyclin dependent kinase inhibitor 2A)
- MAP2K2 (mitogen-activated protein kinase kinase 2)
- TERF2IP (TERF2 interacting protein)
- MITF (melanocyte inducing transcription factor)
- MGMT (O-6-methylguanine-DNA methyltransferase)
- SOX18 (SRY-box transcription factor 18)
- CDKN2B (cyclin dependent kinase inhibitor 2B)
- CDK4 (cyclin dependent kinase 4)
- BAP1 (BRCA1 associated deubiquitinase 1)
- TERT (telomerase reverse transcriptase)
- POT1 (protection of telomeres 1)
